Organism: Caenorhabditis elegans
Source: WormEnrichr library GO Biological Process AutoRIF
Set type: genes linked to the term through PubMed papers that mention both

Genes (18):
- age-1 (Phosphatidylinositol 3-kinase age-1)
- eat-2 (Neuronal acetylcholine receptor subunit eat-2)
- mev-1 (Succinate dehydrogenase cytochrome b560 subunit, mitochondrial)
- daf-16 (Forkhead box protein O)
- aak-2 (5'-AMP-activated protein kinase catalytic subunit alpha-2)
- gst-4 (Glutathione S-transferase 4)
- clk-1 (NADPH-dependent 3-demethoxyubiquinone 3-hydroxylase, mitochondrial)
- skn-1 (BZIP domain-containing protein;Protein skinhead-1)
- sir-2.1 (NAD-dependent protein deacetylase sir-2.1)
- acs-7 (Acyl-CoA synthetase 7)
- ctl-3 (Catalase)
- dyn-1 (Dynamin)
- daf-2 (Insulin-like receptor subunit beta;Protein kinase domain-containing protein;receptor protein-tyrosine kinase)
- sbp-1 (Processed sterol regulatory element binding protein sbp-1)
- galt-1 (Beta-1,4-galactosyltransferase galt-1)
- fasn-1 (Fatty acid synthase)
- sod-3 (Superoxide dismutase)
- hosl-1 (Hormone-sensitive lipase)

Gene set: hexose biosynthetic process (GO:0019319)
